Disease: urticaria
Species: Homo sapiens
Database: Rat Genome Database disease ontology annotations
Description: A skin disease characterized by skin rash notable for pale red, raised and itchy bumps, located in the upper dermis.
Identifier: DOID:1555
Synonyms: Hives; urticarias
Parent terms: is a Immediate Hypersensitivity; is a vascular skin disease
Child terms with annotated genes: Muckle-Wells syndrome (2); physical urticaria (2); chronic urticaria (4); familial cold autoinflammatory syndrome (5); familial cold autoinflammatory syndrome 3 (1); Melkersson-Rosenthal syndrome (1)
Evidence codes: EXP inferred from experiment; IAGP association of genotype and phenotype; IEP expression pattern

Genes annotated directly (41):
- ADRB2 (adrenoceptor beta 2): susceptibility, IAGP PMID:18159608
- ALB (albumin): EXP from CTD PMID:8458210
- ALOX5 (arachidonate 5-lipoxygenase): EXP from CTD PMID:16502481
- BDNF (brain derived neurotrophic factor): IEP PMID:21676041
- CCR2 (C-C motif chemokine receptor 2): susceptibility, IAGP PMID:23727176
- CCR3 (C-C motif chemokine receptor 3): IEP PMID:15721839
- CCR5 (C-C motif chemokine receptor 5): IAGP PMID:23727176
- CHAMP1 (chromosome alignment maintaining phosphoprotein 1): IAGP from ClinVar
- CRP (C-reactive protein): IEP PMID:22348297
- DNASE1L3 (deoxyribonuclease 1L3): IAGP from ClinVar PMID:25741868
- F2 (coagulation factor II, thrombin): IEP PMID:21488867
- FASN (fatty acid synthase): IAGP from ClinVar PMID:25741868
- FCER1A (Fc epsilon receptor Ia): EXP from CTD PMID:16502481
- FOXP1 (forkhead box P1): IAGP from ClinVar PMID:25741868
- GNB2 (G protein subunit beta 2): IAGP from ClinVar PMID:25741868
- GSTM1 (glutathione S-transferase mu 1): EXP from CTD PMID:16433794; IAGP PMID:16433794
- HLA-DPB1 (major histocompatibility complex, class II, DP beta 1): EXP from CTD PMID:16502481
- HLA-DQB1 (major histocompatibility complex, class II, DQ beta 1): EXP from CTD PMID:16502481
- HLA-DRB1 (major histocompatibility complex, class II, DR beta 1): EXP from CTD PMID:20485159; IAGP PMID:16502481; IAGP PMID:20559009
- HNMT (histamine N-methyltransferase): EXP from CTD PMID:20485159
- ICAM1 (intercellular adhesion molecule 1): EXP from CTD PMID:12121561
- IKBKG (inhibitor of nuclear factor kappa B kinase regulatory subunit gamma): IAGP from ClinVar PMID:25741868
- IL18 (interleukin 18): EXP from CTD PMID:18204966; IAGP PMID:21692767; IEP PMID:24490166
- IL1B (interleukin 1 beta): EXP from CTD PMID:12121561
- KANSL1 (KAT8 regulatory NSL complex subunit 1): IAGP from ClinVar PMID:24056718
- LTC4S (leukotriene C4 synthase): IAGP PMID:19862937
- MEFV (MEFV innate immunity regulator, pyrin): IAGP from ClinVar PMID:10090880
- MPO (myeloperoxidase): EXP from CTD PMID:18204966
- NGFR (nerve growth factor receptor): IEP PMID:12653731
- NLRP3 (NLR family pyrin domain containing 3): susceptibility, IAGP PMID:11687797
- PTPN22 (protein tyrosine phosphatase non-receptor type 22): IAGP PMID:22722472
- RHOG (ras homolog family member G): IAGP from ClinVar PMID:9614181
- SCN2A (sodium voltage-gated channel alpha subunit 2): IAGP from ClinVar
- SELE (selectin E): EXP from CTD PMID:12121561
- SLC20A2 (solute carrier family 20 member 2): IAGP from ClinVar PMID:25741868
- SLC52A3 (solute carrier family 52 member 3): IAGP from ClinVar PMID:25741868
- SOD2 (superoxide dismutase 2): IEP PMID:12780723
- SPINK5 (serine peptidase inhibitor Kazal type 5): IAGP from ClinVar PMID:11511292; IAGP from ClinVar PMID:25741868
- TGFB1 (transforming growth factor beta 1): EXP from CTD PMID:19138248
- TNF (tumor necrosis factor): EXP from CTD PMID:12121561
- VCAM1 (vascular cell adhesion molecule 1): EXP from CTD PMID:12121561

Further genes annotated to more specific terms (11):
- ADGRE2 (adhesion G protein-coupled receptor E2)
- HLA-A (major histocompatibility complex, class I, A)
- IL1RN (interleukin 1 receptor antagonist)
- IRF2BPL (interferon regulatory factor 2 binding protein like)
- NLRC4 (NLR family CARD domain containing 4)
- NLRP12 (NLR family pyrin domain containing 12)
- PHIP (PHIP subunit of CUL4-Ring ligase complex)
- PLCG2 (phospholipase C gamma 2)
- RAPGEFL1 (Rap guanine nucleotide exchange factor like 1)
- TERT (telomerase reverse transcriptase)
- TNFRSF13B (TNF receptor superfamily member 13B)
